Gene set: GNAI2
Species: Homo sapiens
Database: Enrichr library BioPlex 2017
Set type: proteins that physically interact with the named protein or belong to its complex
Resource: http://bioplex.hms.harvard.edu/

Genes (21):
- GNAO1 (G protein subunit alpha o1)
- SLC60A2 (solute carrier family 60 member 2)
- GNG7 (G protein subunit gamma 7)
- GNG5 (G protein subunit gamma 5)
- GNB4 (G protein subunit beta 4)
- GNG10 (G protein subunit gamma 10)
- LMNB1 (lamin B1)
- CCDC88A (coiled-coil and HOOK domain protein 88A)
- GNAI3 (G protein subunit alpha i3)
- MCUB (mitochondrial calcium uniporter dominant negative subunit beta)
- RIC8A (RIC8 guanine nucleotide exchange factor A)
- ADCK1 (aarF domain containing kinase 1)
- ABCB6 (ATP binding cassette subfamily B member 6 (LAN blood group))
- GNG4 (G protein subunit gamma 4)
- EBP (EBP cholestenol delta-isomerase)
- ARL8A (ARF like GTPase 8A)
- GNB3 (G protein subunit beta 3)
- GNG3 (G protein subunit gamma 3)
- ADIPOR1 (adiponectin receptor 1)
- MCU (mitochondrial calcium uniporter)
- LMBRD2 (LMBR1 domain containing 2)
